# SRSF1 K562

Organism: Homo sapiens
Source: ENCODE eCLIP, as collected in the RBP Gene Set Collection v1.0
Content: genes whose RNA carries reproducible eCLIP peaks of the protein in the named cell line

Bound RNAs (1139):
AAMP AARS2 ABCA7 ABCF1 ABHD3 ABHD5 ABL2 ABO ACACA ACAP3 ACBD3 ACIN1 ACSM3 ACSS2 ACTB ADAMTS14 ADAMTSL4 ADAR ADNP2 ADSL AEBP2 AFDN AFMID AGAP3 AGO3
AGRN AHNAK AHSA2P AKAP17A AKAP8 AKAP8L AKAP9 AKIRIN2 AKR1A1 AKT2 ALDH16A1 ALG13 AMDHD2 ANAPC2 ANAPC5 ANKHD1 ANKHD1-EIF4EBP3 ANKRD10 ANKRD11 ANKRD12 ANKRD13C ANKRD13D ANKRD17 ANKRD27 ANKRD9
ANKZF1 ANO9 ANP32A ANP32B ANP32E ANTXR2 AP1G1 AP2B1 AP4B1 AP5Z1 APBB3 APLP2 AQR ARFGAP1 ARFIP2 ARFRP1 ARGLU1 ARHGAP27P1-BPTFP1-KPNA2P3 ARHGEF1 ARID1A ARID3A ARID4B ARIH2 ARL15 ARNT
ARPC4-TTLL3 ARVCF ASMER1 ATAD2 ATG16L2 ATP11B ATP1B3 ATP2A2 ATP5F1B ATP5ME ATP6V0A1 ATXN2L AUP1 AURKB B3GNT2 B4GALNT4 BAZ1B BAZ2A BCKDK BCL2L2 BCL2L2-PABPN1 BCLAF1 BCR BIRC6 BMP2K
BMS1 BRAF BRD1 BRD9 BRWD1 BSDC1 BTNL9 C1orf174 C1orf52 C22orf39 C2orf42 C4orf33 C6orf62 C9orf78 CA8 CALR CALU CAMKK2 CAMTA1 CANX CAPN2 CAPZA2 CARS1 CBX3 CBX5
CC2D1B CCAR1 CCDC136 CCDC14 CCDC18-AS1 CCDC57 CCDC9 CCNDBP1 CCNL1 CCNL2 CCNT1 CCNT2 CCNY-AS1 CCS CD2AP CD46 CDC37 CDC42SE1 CDC73 CDCA2 CDK5RAP3 CDK9 CDYL CELF1 CEMIP2
CENPT CEP131 CEP192 CEP85 CFAP298 CFAP298-TCP10L CHASERR CHD2 CHMP4B CHTF18 CIAO1 CIRBP CIZ1 CKAP5 CKS2 CLCN3 CLCN7 CLINT1 CLIP1 CLK1 CLNS1A CLSPN CNOT10 CNOT2 COA1
COG7 COL18A1 COPB1 CORO1C CPED1 CPNE7 CREB1 CREBZF CRNDE CROCCP2 CRY1 CSAD CSNK1D CSNK1G2 CSPP1 CSTF3 CTBP1 CTNNBL1 CTNND1 CTTN CUL7 CWC22 CYCS CYRIB CYTH1
DAP DAZAP1 DCAF6 DCAF8 DDIT3 DDX17 DDX39A DDX42 DDX46 DDX51 DDX55 DEF6 DENND4B DENND5A DGCR8 DHDDS DHPS DHX15 DHX16 DHX36 DHX38 DHX9 DIAPH1 DIDO1 DIP2A
DKC1 DLG1 DMTF1 DNAJB6 DNAJC11 DNAJC6 DNAJC9 DNHD1 DNM1 DNM2 DNMT3B DNTTIP2 DPH7 DROSHA DSN1 DTWD1 DUS1L DVL1 DVL3 DYNC1H1 DYNC1LI2 DYNC2I1 DYRK1A EEF1A1 EEF1AKMT2
EEF1E1 EEF1E1-BLOC1S5 EEIG1 EGFL7 EGFL8 EGLN3 EHBP1L1 EHMT2 EID3 EIF2AK1 EIF3A EIF3D EIF3J EIF4A2 EIF5B ELOVL5 ELP1 ELP2 ENGASE ENOSF1 EP400 ERBIN ERCC3 ERMAP ESF1
ESS2 ESYT2 EWSR1 EXD3 EXOC3 EXOSC10 EZH1 EZH2 EZR FADS3 FAM177A1 FAM178B FAM193A FAM193B FAM229A FAM50A FANCA FANCI FANCL FAR2P4 FASN FAU FBH1 FBRS FBXL3
FBXO30 FBXW2 FBXW4P1 FBXW8 FCGR2C FCHO1 FDFT1 FDPS FDXR FHOD1 FLNA FLNC FMC1-LUC7L2 FMR1 FOXK2 FOXRED1 FTX FUBP1 FUBP3 FUS GABBR1 GABRE GADD45A GADD45B GAK
GALNT12 GAPVD1 GATA2-AS1 GDI1 GFPT1 GGT7 GIGYF1 GIGYF2 GMPS GOLGA2 GOLGA3 GOLGA4 GOLGA8A GOLIM4 GOLPH3 GON4L GPBP1L1 GPI GRIPAP1 GS1-600G8.3 GSDMB GSE1 GSTK1 GTF2F1 GTPBP2
GTPBP3 GUK1 GUSBP1 GUSBP11 H2AC6 H2BC11 HAPSTR1 HAUS3 HBE1 HBG2 HBP1 HDAC1 HDAC10 HECTD3 HERC1 HERC2 HERC2P2 HERC4 HGS HIP1 HIRA HJURP HMBOX1 HMBS HMG20B
HMGB1 HMGB2 HMGN1 HNRNPA1 HNRNPA2B1 HNRNPC HNRNPDL HNRNPH1 HNRNPH3 HNRNPLL HNRNPM HNRNPR HNRNPU HNRNPUL2 HNRNPUL2-BSCL2 HOOK2 HOXB3 HPS1 HSF4 HSP90AA1 HSP90AB1 HSP90AB2P HSP90B1 HSPA5 HSPA9
HSPG2 HYOU1 IARS1 ICA1 ICAM5 IDUA IER3IP1 IER5 IGF2BP3 IGF2R IGFL2-AS1 ILF2 ILF3 ILK IMMP2L INCENP INO80B INO80B-WBP1 INPPL1 INTS1 INTS11 INTS3 IP6K2 IQGAP3 IRF3
IST1 ITGA5 ITPRID2 IWS1 JARID2 JMJD7 JMJD7-PLA2G4B KANSL1 KANSL3 KAT2A KAT6B KCTD3 KDM1A KDM3A KDM5C KDM6A KEL KHDC4 KIF14 KIF18B KIF2C KIFC1 KLC1 KLF3 KLF6
KLHL22 KMT2C KMT2D KMT2E KMT2E-AS1 KNTC1 KPNA6 KPNB1 KRI1 KRT18P5 LAMA5 LAMTOR5 LAMTOR5-AS1 LARS1 LAS1L LBR LDLR LENG8 LEPR LEPROT LINC00896 LINC01355 LINC02864 LINC03009 LMBR1
LMNA LMNB2 LONP1 LONP2 LRCH4 LRIF1 LRRC8B LSS LUC7L LUC7L2 LUC7L3 LYL1 LYPLAL1 LZTR1 M6PR MACF1 MAD1L1 MAF1 MAFG MALAT1 MAN1B1 MAN2A2 MAN2C1 MAP1B MAP3K4
MAP3K7 MAP4K3 MAP4K4 MAPK12 MAPK8IP3 MARCHF3 MARCHF6 MARCHF7 MARS1 MAT2A MATR3 MBNL1 MBTPS1 MCM3 MCM3AP MCM7 MDC1 MDM4 MED10 MED13 MED13L MED15 MED17 MED28 METTL17
METTL3 MFGE8 MGA MICAL3 MICALL2 MIGA2 MIIP MINK1 MIR126 MIR142HG MIR17HG MIR3618 MIR3667HG MIR6125 MKLN1 MLLT10 MLLT6 MOB1B MON2 MORF4L2 MOV10 MPHOSPH9 MPP1 MPV17 MPZL1
MROH1 MRPL16 MRPS25 MRPS6 MRTFB MSH5 MSH5-SAPCD1 MSI2 MSN MTA2 MTDH MTERF2 MTF2 MTG1 MTHFD2L MTMR14 MTR MUC20-OT1 MUS81 MVD MXD1 MXD3 MYB MYH9 MYLIP
N4BP2L2 NADSYN1 NAMPT NAP1L1 NAP1L4 NARF NARS1 NASP NBAS NBEAL2 NCBP3 NCOR1 NDUFV1 NEAT1 NECAB3 NELFB NEU1 NFAT5 NFATC2IP NFE2L1 NFRKB NGLY1 NISCH NKTR NLRP1
NME4 NNT NOAZFP NOL7 NOM1 NONO NOP56 NR2C2 NRBP2 NRDC NRIP1 NSD2 NSFL1C NSUN5P1 NSUN5P2 NTRK1 NUCB1 NUCKS1 NUCLEOLIN NUDCD3 NUDT3 NUP153 NUP160 NUP210 NUP214
NUP58 NUP62CL NUP85 NUP98 OAZ1 ODF2 OGA OGFOD2 OGFR OGT OPLAH OR51B5 OR51I1 ORC1 ORC6 OSBP P4HB PABPC4 PABPN1 PACSIN2 PAIP2 PAN2 PANK2 PARP4 PARP6
PAXBP1 PAXIP1-DT PCBP2 PCF11 PCGF3 PCGF3-AS1 PCM1 PCNT PDAP1 PDE8A PDIA3 PDIA4 PDPK1 PDPR2P PDXDC1 PELP1 PFKFB3 PFKFB4 PFKL PFKP PGGHG PHF1 PHF14 PHF19 PHF8
PHIP PHKA2 PHKB PHRF1 PHYKPL PI4KA PIDD1 PIEZO1 PIGG PIK3C3 PILRB PITHD1 PJA2 PKM PKN3 PLEC PLEKHB2 PLEKHF2 PLK1 PLSCR1 PMF1 PMF1-BGLAP PMS2P3 PNCK PNISR
POLE POLE3 POLG POLN POLR2B POLR3E POLR3GL POM121 POMT1 PPAT PPIG PPM1F PPM1G PPOX PPP1R12C PPP1R15A PPP1R3E PPP2R2A PPP2R5C PPP4R2 PPP4R3A PPP6R2 PPT2-EGFL8 PPWD1 PRAME
PRC1 PRH1 PRKACB-DT PRKAR2B PRMT2 PRPF31 PRPF38A PRPF8 PRR4 PRRC2B PRSS21 PSMA1 PSMA5 PSMD14 PSMD4 PSME3IP1 PSME4 PSMG1 PSRC1 PTBP1 PTDSS2 PTMA PTMS PTPRVP PTRH2
PTTG1 PUM1 QSOX2 RAB18 RAB24 RAB30-DT RABGAP1L RABGEF1 RABL6 RAD21 RANBP9 RANGAP1 RASA1 RASSF1 RBCK1 RBL2 RBM12B RBM14 RBM14-RBM4 RBM25 RBM27 RBM28 RBM3 RBM33 RBM34
RBM39 RBM5 RBM6 RBM8A RBMX RC3H1 RCC1 RCCD1 RCL1 RCOR3 RECQL4 REL REPIN1 RER1 RFX7 RHOT2 RICTOR RIF1 RING1 RINT1 RIOK3 RIPOR3 RIT1 RNF10 RNF145
RNF149 RNF213 RNF44 RNF7 RNPEP RPS10-NUDT3 RPS18 RPS6KB1 RPS6KB2 RPS6KC1 RPSA2 RRM2 RSKR RSRC2 RSRP1 RTCA RTL8C RTN3 RTN4 RUSF1 SAFB SAFB2 SARNP SART1 SART3
SAT1 SBDS SCAND3 SCAP SCD SCRIB SCYL1 SDF2L1 SDHA SDHAP1 SDHAP2 SEC13 SEC22B SEC31A SEC63 SELENOI SERF2 SERINC1 SERPINB6 SET SETD5 SF1 SF3A2 SF3A3 SF3B2
SFMBT2 SFPQ SFSWAP SGSM3 SHCBP1 SIN3B SIRAL2 SIRT1 SKI SKIC2 SKIC3 SLC11A2 SLC18B1 SLC25A16 SLC25A3 SLC25A37 SLC25A44 SLC2A4RG SLC35B3 SLC35E2B SLC37A3 SLC39A11 SLC39A7 SLC3A2 SLC43A3
SLC4A2 SLC5A3 SLC6A6 SLC6A8 SLTM SMARCC1 SMARCD2 SMC1A SMC4 SMCHD1 SNF8 SNHG1 SNHG12 SNHG17 SNHG29 SNHG3 SNHG7 SNHG8 SNRNP200 SNRNP48 SNRNP70 SNX1 SNX2 SOCS2 SON
SPACA6 SPAG5 SPAG9 SPEN SPG7 SPSB3 SPTA1 SPTSSA SQSTM1 SREBF1 SREBF2 SREK1 SRRM1 SRRM2 SRRT SRSF1 SRSF11 SRSF5 SRSF6 SRSF7 SSBP1 SSR1 ST20 ST20-MTHFS ST7L
ST8SIA6 STAG3L5P-PVRIG2P-PILRB STARD3 STAT2 STK17B STK4 STRIP1 STRIP2 STX10 STX16 STX2 STX3 STX4 STXBP2 STXBP5 SUGP1 SUGP2 SUN1 SUPT16H SUPT5H SUPT6H SUSD1 SYNCRIP SYVN1 SZT2
TACC3 TAF1 TAF13 TAF1C TAF1D TANGO2 TAOK3 TAPBP TAPT1 TARDBP TARS1 TAS2R14 TBCE TBL1XR1 TBL2 TCERG1 TCF25 TCIRG1 TELO2 TEN1 TEN1-CDK3 TENM1 TENT4A TES TFR2
TFRC TGS1 THAP9-AS1 THUMPD3-AS1 TIA1 TIAL1 TIMM10B TIMM44 TJP2 TM9SF2 TM9SF3 TMEM120B TMEM161B-DT TMEM165 TMEM214 TMEM245 TMEM259 TMEM276-ZFTRAF1 TMEM63A TMX1 TNFAIP2 TNFSF9 TNNT1 TONSL TOP2B
TOP3B TPCN1 TPD52L2 TPM1 TPR TPT1-AS1 TRA2A TRA2B TRABD TRAF4 TRAF7 TRAPPC8 TRIM11 TRIM24 TRIM44 TRIM52 TRIM56 TRIM65 TRIP6 TRIT1 TRMT11 TRMT2A TRMU TRNAU1AP TRPC4AP
TRPM4 TRRAP TSC22D4 TSLIG3C TTC17 TTC3 TTLL3 TUT4 TXNRD1 TXNRD2 TYK2 U2AF2 U2SURP UAP1 UAP1L1 UBA5 UBA6 UBAC1 UBE2D3 UBE2G2 UBE2I UBE2J2 UBE3C UBN1 UBN2
UBR1 UBR4 UBR5 UBTF UBXN2A UBXN8 UCHL5 UCKL1 UFD1 UNC13D USP10 USP15 USP20 USP32 USP34 USP48 USP6NL UTP25 UVSSA VAMP2 VCL VEGFA VHL VIRMA VMA22
VPS13B-DT VPS13D VPS28 VPS39 VPS53 VWDE WARS1 WASH3P WDR13 WDR26 WDR27 WDR43 WDR45 WDR74 WRN WSB1 XIST XKR3 XPO5 XPOT XPR1 XRN1 YARS1 YJEFN3 YJU2B
YTHDC1 ZC3H15 ZC3H7A ZEB2 ZFC3H1 ZFP91 ZFP91-CNTF ZFR ZFTRAF1 ZFX ZGPAT ZKSCAN1 ZKSCAN8 ZMYND8 ZNF12 ZNF146 ZNF207 ZNF24 ZNF274 ZNF316 ZNF326 ZNF394 ZNF432 ZNF493 ZNF544
ZNF586 ZNF595 ZNF638 ZNF655 ZNF692 ZNF726 ZNF731P ZNF736 ZNF76 ZNF767P ZNF775 ZNF841 ZRANB2 ZSWIM8
